Aortic supravalvular stenosis
Homo sapiens, Enrichr library Rare Diseases GeneRIF ARCHS4 Predictions

Set type: genes associated with a disease
Resource: https://www.ncbi.nlm.nih.gov/gene/about-generif

Genes (200):
ABCA2, ABR, ACAP3, ADAM11, ADD1, ADGRB2, ADGRL1, ADORA1, AGAP2, AGAP3, AKT1, ANKRD52, AP3D1, APP, ARF3, ARHGAP35, ARHGEF25, ARL8A, ASPNAT, ATN1, ATP1A3, ATP2B2, ATXN2L, ATXN7L3, B3GAT1,
BAG6, BCL2L2, BRSK1, BSN, BTBD2, CADM3, CALM3, CAMK2A, CAMKK2, CAMTA2, CARM1, CCAR2, CDC42BPB, CELSR2, CEND1, CENPB, CEP170B, CHN1, CIC, CLIP2, CLIP3, CLSTN3, CNTNAP1, CPLX1, CPLX2,
CTIF, DAB2IP, DAGLA, DCTN1, DGKZ, DIRAS1, DLG4, DNAJB2, DNAJC5, DNM1, DVL3, DYNLL2, EIF4H, EPB41L1, EPN1, ERF, FAIM2, FAM131B, FAM163B, FAM168A, FAM168B, FBXL16, FBXL19, FBXO41, GABBR1,
GAS7, GDI1, GIT1, GNAO1, GNB1, GNB2, GNL1, GRIN1, GRINA, GSK3A, GTF2IP4, HCN2, HNRNPUL2, HTT, IDS, INTS1, ITPK1, KCNA2, KCNC1, KCNC3, KCNF1, KCNJ9, KCNQ2, KHSRP, KIF1A,
KIF3C, KIF5A, KIFC2, KLC2, LMTK3, LYNX1, MAP1A, MAP3K10, MAP4, MAPK8IP1, MAPK8IP3, MAPRE3, MEGF8, MGRN1, MINK1, MLLT1, MPRIP, MTCL2, MTSS2, NACC1, NACC2, NCDN, NCOR2, NCS1, NEURL4,
NGEF, NLGN2, NPIPA1, NPTXR, NRXN2, OLFM2, PACSIN1, PDZD4, PHYHIP, PI4KA, PIP5K1C, PKD1, PLEKHM2, PNMA8B, PPFIA3, PPP1R9B, PPP2R2C, PPP3R1, PRKAR1B, PRKCG, PRR12, PRRC2A, PRRC2B, PSD, PTMS,
PTPA, RAB3A, RAI1, REXO1, RIMS3, RNF187, RP5-1187M17.10, RPH3A, SBF1, SCAF1, SCAMP5, SCRIB, SEPTIN5, SGSM2, SIN3B, SLC12A5, SLC17A7, SLC22A17, SLC25A23, SLC6A17, SLC8A2, SNAP25, SNPH, SPTAN1, SPTBN4,
SREBF2, STMN3, STRN4, STX1B, SYMPK, SYN1, SYN2, SYNGAP1, SYP, TAOK2, TBC1D9B, THRA, TMEM151B, TNK2, TNPO2, TNRC18, TOLLIP, TPPP, TTYH3, UPF1, YWHAG, YWHAH, ZC3H7B, ZMIZ2, ZNF316
